Compound: PD233672
Species: Homo sapiens
Database: Probes & Drugs

Targets (8):
- BLM (BLM RecQ like helicase): biochemical pActivity 5.45
- HSP90AA1 (heat shock protein 90 alpha family class A member 1): biochemical pActivity 5.71
- L3MBTL1 (L3MBTL histone methyl-lysine binding protein 1): biochemical pActivity 5.6
- MAPK1 (mitogen-activated protein kinase 1): biochemical pActivity 4.55
- MAPT (microtubule associated protein tau): biochemical pActivity 5.1
- RAB9A (RAB9A, member RAS oncogene family): biochemical pActivity 5.4
- RORC (RAR related orphan receptor C): biochemical pActivity 6.75
- SMN1 (survival of motor neuron 1, telomeric): biochemical pActivity 4.8
